# ZNF429 (zinc finger protein 429)

Organism: Homo sapiens
Source: ChEA3 tissue library, fibroblast
Content: genes co-expressed with the factor in samples of this tissue

Co-expressed genes (300):
ANKRD10, IYD, RDH16, C4BPB, CFAP69, INO80C, NLRP12, RP11-536C10.3, LINC02898, CCDC144A, UNC80, PCDHA4, HTRA4, N4BP2L2, RP11-153M7.3, AP002962.1, C2orf81, OCLN, SPATA6L, ANKLE1, HTN1, RP11-307A17.2, SERPINA10, SLFN12L, REXO1L1P,
CFAP221, XKR9, EYS, RP11-74M13.4, CCDC30, PDE6A, ASPA, SLC14A2, ZNF471, KIR3DX1, RPS6KL1, IKZF3, STK33, LYL1, CFAP107, ACSM2A, KCNB1, AKR1B15, TPH2, SH2D3A, TMC2, RP5-1000K24.2, ZNF442, KLRD1, GLIPR1L2,
CCDC122, TMEM33, PTEN, CYP46A1, FAM221A, CFAP97D1, RP11-484L7.2, ATP10B, AC156455.2, FAM153B, CIROZ, CSNK1A1, TCF23, PSPN, GADL1, CTCFL, SPN, ADH4, GYG2P1, SAR1A, SEC22B, TAFA1, GGT6, DNAAF1, BICC1,
UBE2FP2, DGKB, ADAM32, CFL1P1, MYLK3, CR1, CEACAM22P, RP1L1, PGM5P2, FNIP1, AMN1, DCDC1, ZNF225, RSPH10B2, IGFL4, OPRD1, MYO15A, SACK1F, ADRB3, CHP1, RP11-290I21.2, CNEP1R1, RSPH10B, RNF125, MAST1,
HELB, TRAPPC3L, ARHGAP15, AC008072.1, POU2AF1, HERC2P8, MEFV, ZNF736P10Y, TMPRSS2, RP11-686D22.6, FBXO15, ZNF793, AP001331.1, SLC30A7, VAV1, SDR42E1, TNFRSF9, PPP1CB, LDHAL6CP, SLC30A2, SFTPB, CTC-281F24.3, ZNF670-ZNF695, NIBAN3, CACNB4,
NXNL2, SLCO1A2, PINLYP, SLC36A2, CYP2B7P, PTPN7, CAPZA1, TOB1, RP11-466F5.6, PTBP2, MZB1, PHACTR2, CCDC125, SLC22A25, LILRA2, HERC2P5, FAM47E, RP11-583F2.1, CCDC88B, ZNF891, ADGRG2, RP11-809N15.3, NCMAP, ZC3H11D, STRN3,
CACUL1, C6orf62, BAG4, PRRG4, RPS6KA5, LSM12, NOTCH4, MTPAP, MDM4, NPFFR1, COL28A1, POTEC, BPIFB1, RASSF6, MKRN9P, CTTN, TMEM105, SIDT1, TRA2A, OTUD6A, FCRL5, TMEM68, TECRL, LINC03042, INTU,
CTD-2311M21.2, ZNF674, GP2, SCART1, PCDHA9, CYP1A2, MCF2L2, WHAMMP3, PRR19, STRC, ZDHHC15, INGX, MYOM3, TSPYL1, FAM9B, PRKN, L2HGDH, ARID5B, NR1I3, RP11-10O17.1, MYORG, ANKRD36BP2, ACOT11, AL023806.1, HAMP,
FAM228B, ZNF506, NTRK3, TBC1D32, NUBPL, CCL22, ANXA13, CRYBB2P1, CLEC7A, CAGE1, ZNF665, CDC20B, RP11-288E14.2, EYA3, ASRGL1, SLC15A2, USE1, CARD14, ZSCAN30, ALOX12P2, ZKSCAN3, NANOGP1, TIGD1, UGT2A1, TRAF3IP3,
PAN3, TCAF2, MDS2, PLA2G4E, RO60, GCSAML, ERVW-1, ARSG, FAM227A, ZNG1A, ANKRD30BP2, FRRS1L, CABP4, KCNA7, CLEC4M, ERO1A, ALDH6A1, MYCBPAP, EPB41L4A, DPYSL2, YWHAQP5, C1orf56, MYO1F, CNOT9, SLC47A1,
AGXT, PLEKHD1, GNRHR2, ABO, HYAL4, THUMPD1, TRIM73, RP11-586D19.1, WDR72, IARS2P1, CHST6, ZBTB25, RP11-402K9.1, PCDHGA8, SLC13A5, ATG12, LRRTM4, MTRFR, TAS2R4, HFM1, TAPBP, ZNF345, RP11-58E21.1, TTC39C, TPRXL,
OLA1P2, RNFT2, LMX1B, ANKRD45, TMIGD2, NPFFR2, APOC1P1, LCLAT1, ATP6V0D2, ZNF557, TOR1AIP2, IQCF3, ARL11, RP11-111F16.2, ELMO1, ZNF570, RP11-749H20.3, PLIN5, CTD-2554C21.2, DPH6, CYB5R4, TSLIG3C, CA5A, LY9, NDUFV2P1
